# endoplasmic reticulum mannose trimming

Organism: Drosophila melanogaster
Source: Gene Ontology annotations
Aspect: biological process
Evidence codes: IEA electronic annotation

Any protein alpha-1,2-demannosylation that takes place in the endoplasmic reticulum quality control compartment (ERQC).

Genes annotated directly (2):
- Edem2 (ER degradation enhancer, mannosidase alpha-like 2): involved in, IEA
- Edem1 (ER degradation enhancer, mannosidase alpha-like 1): involved in, IEA

Identifier: GO:1904380
Synonyms: ER mannose trimming; ER protein alpha-1,2-demannosylation; protein alpha-1,2-demannosylation in endoplasmic reticulum; protein alpha-1,2-demannosylation in endoplasmic reticulum quality control compartment; protein alpha-1,2-demannosylation in ER; protein alpha-1,2-demannosylation in ER quality control compartment
Parent terms: is a protein alpha-1,2-demannosylation
